microRNA set: mir-668
Species: Rattus norvegicus
Database: miEAA, miRBase Family precursor

microRNAs (1):
- rno-mir-668
